BHLHE40
Homo sapiens, miEAA, TransmiR Transcription factors precursor

microRNAs (532):
hsa-mir-378a hsa-mir-2467 hsa-mir-613 hsa-mir-4676 hsa-mir-718 hsa-mir-3945 hsa-mir-6878 hsa-mir-194-1 hsa-mir-12136 hsa-mir-3163 hsa-mir-6077 hsa-mir-3667 hsa-mir-6772 hsa-mir-5094 hsa-mir-3191 hsa-mir-1302-11 hsa-mir-600 hsa-mir-3160-1 hsa-mir-3202-1 hsa-mir-571 hsa-mir-5582 hsa-mir-6770-1 hsa-mir-21 hsa-mir-4738 hsa-mir-365a
hsa-mir-643 hsa-mir-548b hsa-mir-6515 hsa-mir-7705 hsa-mir-12126 hsa-mir-3651 hsa-mir-18a hsa-mir-558 hsa-mir-340 hsa-mir-5089 hsa-mir-548o hsa-mir-5001 hsa-mir-5008 hsa-mir-6864 hsa-mir-591 hsa-mir-1233-1 hsa-mir-6776 hsa-mir-5087 hsa-mir-7106 hsa-mir-4756 hsa-mir-4420 hsa-mir-4726 hsa-mir-7976 hsa-mir-1296 hsa-mir-6751
hsa-mir-621 hsa-mir-4513 hsa-mir-550b-1 hsa-mir-4435-2 hsa-mir-26b hsa-mir-3180-1 hsa-mir-20a hsa-mir-32 hsa-mir-19b-1 hsa-mir-6867 hsa-mir-4442 hsa-mir-3928 hsa-mir-4290 hsa-mir-665 hsa-mir-1294 hsa-mir-544a hsa-mir-5690 hsa-mir-3184 hsa-mir-6858 hsa-mir-636 hsa-mir-5698 hsa-mir-4744 hsa-mir-6840 hsa-mir-12128 hsa-mir-4638
hsa-mir-1244-1 hsa-mir-4530 hsa-mir-5189 hsa-mir-19a hsa-mir-5010 hsa-mir-181d hsa-mir-23b hsa-mir-6784 hsa-mir-6125 hsa-mir-548bb hsa-mir-4716 hsa-mir-4799 hsa-mir-324 hsa-mir-6873 hsa-mir-24-1 hsa-mir-15a hsa-mir-3939 hsa-mir-6730 hsa-mir-579 hsa-mir-92b hsa-mir-10400 hsa-mir-4511 hsa-mir-590 hsa-mir-6726 hsa-mir-6825
hsa-mir-3529 hsa-mir-3618 hsa-mir-4761 hsa-mir-330 hsa-mir-4655 hsa-mir-6786 hsa-mir-6501 hsa-mir-3150a hsa-mir-4742 hsa-mir-629 hsa-mir-29b-2 hsa-mir-4256 hsa-mir-6821 hsa-mir-1226 hsa-mir-6869 hsa-mir-6511a-1 hsa-mir-124-3 hsa-mir-3611 hsa-mir-10394 hsa-mir-7849 hsa-mir-4677 hsa-mir-181c hsa-mir-3654 hsa-mir-4647 hsa-mir-181b-2
hsa-mir-1343 hsa-mir-6859-3 hsa-mir-638 hsa-mir-4667 hsa-mir-6823 hsa-mir-3622b hsa-mir-4653 hsa-mir-3675 hsa-mir-4674 hsa-mir-4745 hsa-mir-2277 hsa-mir-484 hsa-mir-6504 hsa-mir-6506 hsa-mir-2278 hsa-mir-6505 hsa-mir-381 hsa-mir-3614 hsa-mir-4668 hsa-mir-619 hsa-mir-3912 hsa-mir-92a-1 hsa-mir-4450 hsa-mir-3188 hsa-mir-22
hsa-mir-6081 hsa-mir-933 hsa-mir-4258 hsa-mir-499a hsa-mir-6875 hsa-mir-6803 hsa-mir-3909 hsa-mir-4496 hsa-mir-1302-5 hsa-mir-6849 hsa-mir-6719 hsa-mir-6782 hsa-mir-548k hsa-mir-26a-2 hsa-mir-6132 hsa-mir-1180 hsa-mir-451b hsa-mir-6759 hsa-mir-4425 hsa-mir-4709 hsa-mir-1292 hsa-mir-564 hsa-mir-6721 hsa-mir-6734 hsa-mir-6865
hsa-mir-93 hsa-mir-4659a hsa-mir-4755 hsa-mir-7854 hsa-mir-3681 hsa-mir-4685 hsa-mir-6073 hsa-mir-663a hsa-mir-937 hsa-mir-199b hsa-mir-7850 hsa-mir-5093 hsa-mir-548f-3 hsa-mir-4489 hsa-mir-487b hsa-mir-3613 hsa-mir-147b hsa-mir-607 hsa-mir-4537 hsa-mir-5004 hsa-mir-1302-3 hsa-mir-146a hsa-mir-4743 hsa-mir-23c hsa-mir-1290
hsa-mir-1307 hsa-mir-10397 hsa-mir-6813 hsa-mir-3176 hsa-mir-5692c-2 hsa-mir-3137 hsa-mir-26a-1 hsa-mir-4540 hsa-mir-4751 hsa-mir-4522 hsa-mir-455 hsa-mir-3913-2 hsa-mir-3134 hsa-mir-6829 hsa-mir-3180-5 hsa-mir-5706 hsa-mir-4444-1 hsa-mir-3940 hsa-mir-6755 hsa-mir-5684 hsa-mir-603 hsa-mir-1306 hsa-mir-155 hsa-mir-12127 hsa-mir-7846
hsa-mir-6820 hsa-mir-4482 hsa-mir-8055 hsa-mir-492 hsa-mir-1184-1 hsa-mir-601 hsa-mir-1237 hsa-mir-3913-1 hsa-mir-3178 hsa-mir-6733 hsa-mir-3649 hsa-mir-6857 hsa-mir-4766 hsa-mir-4263 hsa-mir-581 hsa-mir-6844 hsa-mir-548a-3 hsa-mir-4665 hsa-mir-877 hsa-mir-106b hsa-mir-4508 hsa-mir-1203 hsa-mir-4651 hsa-mir-6806 hsa-mir-28
hsa-mir-8072 hsa-mir-342 hsa-mir-5047 hsa-mir-6816 hsa-mir-4736 hsa-mir-6753 hsa-mir-6883 hsa-mir-4787 hsa-mir-1199 hsa-mir-4666a hsa-mir-6859-1 hsa-mir-3680-2 hsa-mir-4754 hsa-mir-6794 hsa-mir-4747 hsa-mir-6879 hsa-mir-4505 hsa-mir-3157 hsa-mir-4295 hsa-let-7i hsa-mir-5090 hsa-mir-4437 hsa-mir-3648-2 hsa-mir-33b hsa-mir-612
hsa-mir-4320 hsa-mir-760 hsa-mir-3143 hsa-mir-5190 hsa-mir-4795 hsa-mir-6738 hsa-mir-4688 hsa-mir-6793 hsa-mir-1914 hsa-mir-4285 hsa-mir-555 hsa-mir-1229 hsa-mir-3180-2 hsa-mir-4775 hsa-mir-652 hsa-mir-7851 hsa-mir-942 hsa-mir-6731 hsa-mir-6835 hsa-mir-664a hsa-mir-6834 hsa-mir-1303 hsa-mir-486-1 hsa-mir-7848 hsa-mir-548h-2
hsa-mir-3922 hsa-mir-6775 hsa-mir-1972-2 hsa-mir-4635 hsa-mir-10392 hsa-mir-3926-1 hsa-mir-4441 hsa-mir-6848 hsa-mir-451a hsa-mir-10393 hsa-mir-4710 hsa-mir-7110 hsa-mir-1234 hsa-mir-548z hsa-mir-7161 hsa-mir-4734 hsa-mir-6741 hsa-mir-6777 hsa-mir-4269 hsa-mir-215 hsa-mir-3189 hsa-mir-6769a hsa-mir-4645 hsa-mir-6833 hsa-mir-6822
hsa-mir-632 hsa-mir-10a hsa-mir-611 hsa-mir-3605 hsa-mir-6774 hsa-mir-7114 hsa-mir-615 hsa-mir-1200 hsa-mir-4644 hsa-mir-6728 hsa-mir-1225 hsa-mir-200c hsa-mir-6783 hsa-mir-550a-1 hsa-mir-766 hsa-mir-6511b-1 hsa-mir-1185-2 hsa-mir-1228 hsa-mir-6758 hsa-mir-3622a hsa-mir-4800 hsa-mir-576 hsa-mir-4659b hsa-mir-562 hsa-mir-6799
hsa-mir-425 hsa-mir-4750 hsa-mir-3177 hsa-mir-25 hsa-mir-3198-1 hsa-mir-6809 hsa-mir-6871 hsa-mir-1293 hsa-mir-6737 hsa-mir-1185-1 hsa-mir-138-1 hsa-mir-1915 hsa-mir-3686 hsa-mir-4440 hsa-mir-6729 hsa-mir-1469 hsa-mir-3978 hsa-mir-2909 hsa-mir-30d hsa-mir-4506 hsa-mir-3154 hsa-mir-7150 hsa-mir-1302-2 hsa-mir-4312 hsa-mir-3128
hsa-mir-4517 hsa-mir-4648 hsa-mir-4732 hsa-mir-4495 hsa-mir-6746 hsa-mir-4660 hsa-mir-3917 hsa-mir-5196 hsa-mir-3175 hsa-mir-6874 hsa-mir-361 hsa-mir-4458 hsa-mir-6781 hsa-mir-4723 hsa-mir-4646 hsa-mir-6855 hsa-mir-5696 hsa-mir-16-1 hsa-mir-126 hsa-mir-193b hsa-mir-5581 hsa-mir-6070 hsa-mir-6894 hsa-mir-625 hsa-mir-1281
hsa-mir-151a hsa-mir-4748 hsa-mir-3196 hsa-mir-107 hsa-mir-30c-1 hsa-mir-1278 hsa-mir-6791 hsa-mir-539 hsa-mir-3180-4 hsa-mir-7973-2 hsa-mir-4467 hsa-mir-1537 hsa-mir-17 hsa-mir-10396a hsa-mir-185 hsa-mir-939 hsa-mir-6124 hsa-mir-6804 hsa-mir-10395 hsa-mir-140 hsa-mir-548ah hsa-mir-6513 hsa-mir-3652 hsa-mir-6859-4 hsa-mir-3130-2
hsa-mir-11401 hsa-mir-6800 hsa-mir-5194 hsa-mir-6882 hsa-mir-4721 hsa-mir-7847 hsa-mir-7844 hsa-mir-6516 hsa-mir-3942 hsa-mir-6745 hsa-mir-4793 hsa-mir-29c hsa-mir-616 hsa-mir-4422 hsa-mir-4485 hsa-mir-6895 hsa-mir-3138 hsa-mir-30b hsa-mir-3121 hsa-mir-4538 hsa-mir-3183 hsa-mir-548ar hsa-mir-1972-1 hsa-mir-889 hsa-mir-210
hsa-mir-6802 hsa-mir-337 hsa-mir-6766 hsa-mir-4477b hsa-mir-548al hsa-mir-548at hsa-mir-3193 hsa-mir-153-1 hsa-mir-339 hsa-mir-554 hsa-mir-144 hsa-mir-4518 hsa-mir-5088 hsa-mir-544b hsa-mir-6770-3 hsa-mir-5006 hsa-mir-148a hsa-mir-4690 hsa-mir-3064 hsa-mir-550a-2 hsa-mir-761 hsa-mir-3174 hsa-mir-6831 hsa-mir-548aw hsa-mir-5009
hsa-mir-7974 hsa-mir-548s hsa-mir-3115 hsa-mir-593 hsa-mir-5587 hsa-mir-3680-1 hsa-mir-4749 hsa-mir-637 hsa-mir-6750 hsa-mir-3155a hsa-mir-1207 hsa-mir-1908 hsa-mir-641 hsa-mir-141 hsa-mir-423 hsa-mir-6797 hsa-mir-6514 hsa-mir-6836 hsa-mir-30e hsa-mir-3180-3 hsa-mir-12130 hsa-mir-647 hsa-mir-6866 hsa-mir-661 hsa-mir-4657
hsa-mir-1302-10 hsa-mir-5697 hsa-mir-139 hsa-mir-921 hsa-mir-191 hsa-mir-6773 hsa-mir-578 hsa-mir-655 hsa-mir-4539 hsa-mir-3198-2 hsa-mir-1322 hsa-mir-1273h hsa-mir-378d-2 hsa-mir-765 hsa-mir-6796 hsa-mir-27b hsa-mir-3666 hsa-mir-664b hsa-mir-202 hsa-mir-922 hsa-mir-648 hsa-mir-9898 hsa-mir-6856 hsa-mir-3684 hsa-mir-4695
hsa-mir-4673 hsa-mir-4507 hsa-mir-3142 hsa-mir-6780a hsa-mir-6814 hsa-mir-181a-2 hsa-mir-6810
